BSPRY (Homo sapiens): relations recorded in curated interaction databases

BSPRY interacts with ABRAXAS2 (BioGRID) [PMID 33961781]; ACP3 (BioGRID) [PMID 28675297]; ADSL (BioGRID) [PMID 27684187]; ANKRD17 (BioGRID) [PMID 33961781]; BTBD9 (IntAct/BioGRID) [PMID 28514442, 33961781]; C17orf49 (IntAct/BioGRID) [PMID 28514442]; CDK6 (BioGRID) [PMID 33961781]; CENPH (IntAct/BioGRID) [PMID 28514442, 33961781]; CEP162 (IntAct/BioGRID) [PMID 26638075]; CEP55 (IntAct/BioGRID) [PMID 28514442, 33961781]; CUL3 (BioGRID) [PMID 35563538]; DEAF1 (IntAct/BioGRID) [PMID 28514442, 33961781]; ESR2 (BioGRID) [PMID 29509190]; FEM1B (IntAct/BioGRID) [PMID 28514442, 33961781]; HAUS1 (IntAct/BioGRID) [PMID 28514442, 33961781]; HAUS4 (IntAct/BioGRID) [PMID 28514442, 33961781]; HSBP1 (IntAct/BioGRID) [PMID 28514442, 33961781]; HSPD1 (IntAct/BioGRID) [PMID 30021884]; KLHL23 (IntAct/BioGRID) [PMID 28514442]; KNL1 (BioGRID) [PMID 33961781]; MAP2K1 (BioGRID) [PMID 33961781]; MBLAC2 (IntAct/BioGRID) [PMID 28514442, 33961781]; MSLN (BioGRID) [PMID 33961781]; MTMR14 (BioGRID) [PMID 28675297]; NCS1 (IntAct/BioGRID) [PMID 28514442, 33961781].
BSPRY interacts with OSBPL1A (IntAct/BioGRID) [PMID 28514442, 33961781]; PTK2 (BioGRID) [PMID 33961781]; RAB11B (IntAct/BioGRID) [PMID 28514442, 33961781]; RNF135 (IntAct/BioGRID) [PMID 28514442, 33961781]; RUNX1T1 (IntAct/BioGRID) [PMID 28514442]; SEMG1 (IntAct/BioGRID) [PMID 28514442, 33961781]; SEMG2 (IntAct/BioGRID) [PMID 28514442, 33961781]; SLC34A1 (HPRD) [PMID 11099500]; SRGAP2 (BioGRID) [PMID 33961781]; TMF1 (IntAct/BioGRID) [PMID 28514442, 33961781]; USP4 (IntAct/BioGRID) [PMID 28514442, 33961781]; YWHAZ (HPRD) [PMID 12615066]; ZYX (IntAct/HPRD) [PMID 10978534, 11423549].